Organism: Drosophila melanogaster
Source: FlyBase phenotype annotations (phenotypic class, or the anatomical structure affected)

Genes whose perturbation gives this phenotype (10):
- scramb1 (scramblase 1): scramb1<43> (larval stage) PMID:38878170
- Rab2 (Rab2): Rab2<Δ1> (third instar larval stage) PMID:29940804
- Chc (Clathrin heavy chain): Chc<4> PMID:19027066
- Klf15 (Kruppel-like factor 15): Klf15<f06447> PMID:26301956; Klf15<f06447> (third instar larval stage) PMID:26839388
- kirre (kin of irre): kirre<sps-1> (third instar larval stage) PMID:22792268; kirre<unspecified> PMID:18971929
- Vps8 (Vacuolar protein sorting 8): Vps8<1> (larval stage) PMID:27253064
- Vps11 (Vacuolar protein sorting 11): Vps11<LL06553> (larval stage) PMID:27253064
- Past1 (Putative Achaete Scute Target 1): Past1<110-1> PMID:19174465
- sns (sticks and stones): sns<4.3> PMID:19515699
- Hrs (Hepatocyte growth factor regulated tyrosine kinase substrate): Hrs<D28> PMID:11832215

Phenotype: embryonic/larval garland cell
Binucleate garland cell of the embryo or larva.
Identifier: FBbt:00001693
Synonyms: larval garland cell; larval wreath cell
Parent terms: is a garland cell; is a head mesoderm derivative; part of embryonic/larval garland organ
